Organism: Aspergillus nidulans FGSC A4
Source: Gene Ontology annotations
Aspect: biological process
Evidence codes: IBA biological aspect of ancestor; IEA electronic annotation

Genes annotated directly (1):
- pps1 (tyrosine/serine/threonine protein phosphatase PPS1): involved in, IBA; IEA

Genes annotated directly: involved in, IEA (5):
- ANIA_04555 (DNA topoisomerase 3)
- ANIA_01207 (origin recognition complex subunit 1)
- ANIA_10755 (DNA-directed DNA polymerase alpha catalytic subunit POL1)
- ANIA_05992 (mini-chromosome maintenance complex protein 7)
- ANIA_06070 (MCM DNA helicase complex subunit MCM4)

Further genes annotated to more specific terms (18):
ANIA_00228 ANIA_00872 ANIA_01221 ANIA_01237 ANIA_02491 ANIA_02969 ANIA_03450 ANIA_03619 ANIA_06069 ANIA_06300 ANIA_06303 ANIA_06517 ANIA_07325 ANIA_07994 ANIA_10497 ANIA_10635 psf1 sld2

GO term: nuclear DNA replication
The DNA-dependent DNA replication that occurs in the nucleus of eukaryotic organisms as part of the cell cycle.
Identifier: GO:0033260
Synonyms: DNA replication involved in S phase; DNA replication involved in S-phase; nuclear cell cycle DNA replication
Parent terms: is a cell cycle DNA replication
Child terms with annotated genes: pre-replicative complex assembly involved in nuclear cell cycle DNA replication (5); premeiotic DNA replication (7); DNA replication preinitiation complex assembly (3); nuclear cell cycle DNA replication initiation (6); DNA strand elongation involved in nuclear cell cycle DNA replication (6); mitotic DNA replication (19)
